Organism: Candidozyma auris
Source: Gene Ontology annotations
Aspect: cellular component
Evidence codes: IEA electronic annotation

Genes annotated directly (3):
- CJI97_004015: located in, IEA
- B9J08_004008: located in, IEA
- B9J08_001348: located in, IEA

Further genes annotated to more specific terms (28):
- B9J08_000412
- B9J08_000570
- B9J08_000752
- B9J08_000862
- B9J08_001130
- B9J08_001173
- B9J08_001236
- B9J08_001644
- B9J08_001675
- B9J08_001693
- B9J08_001960
- B9J08_002059
- B9J08_002072
- B9J08_002137
- B9J08_002675
- B9J08_002917
- B9J08_002984
- B9J08_003368
- B9J08_003855
- B9J08_004302
- B9J08_004426
- B9J08_004881
- B9J08_005144
- B9J08_005411
- B9J08_005476
- B9J08_005515
- MEC1 (protein kinase MEC1)
- MEC3 (Mec3p)

GO term: chromosome, telomeric region
The end of a linear chromosome, required for the integrity and maintenance of the end. A chromosome telomere usually includes a region of telomerase-encoded repeats the length of which rarely exceeds 20 bp each and that permits the formation of a telomeric loop (T-loop). The telomeric repeat region is usually preceded by a sub-telomeric region that is gene-poor but rich in repetitive elements. Some telomeres only consist of the latter part (for eg. D. melanogaster telomeres).
Identifier: GO:0000781
Parent terms: is a chromosomal region
Child terms with annotated genes: chromosome, subtelomeric region (13); chromosome, telomeric repeat region (16)
